Organism: Homo sapiens
Source: Enrichr library DSigDB
Set type: genes related to a drug: targets, kinase assay hits, perturbation signatures and literature links
Resource: http://tanlab.ucdenver.edu/DSigDB/DSigDBv1.0/

Genes (12):
- APP (amyloid beta precursor protein)
- DRD3 (dopamine receptor D3)
- JAK2 (Janus kinase 2)
- MAP1LC3A (microtubule associated protein 1 light chain 3 alpha)
- MDM2 (MDM2 proto-oncogene)
- MDM4 (MDM4 regulator of p53)
- NCOA1 (nuclear receptor coactivator 1)
- NCOA3 (nuclear receptor coactivator 3)
- NFKB1 (nuclear factor kappa B subunit 1)
- RELA (RELA proto-oncogene, NF-kB subunit)
- TDP1 (tyrosyl-DNA phosphodiesterase 1)
- TYMS (thymidylate synthetase)

Gene list: Trifluridine TTD 00011552
